# regulation of transposition

Organism: Homo sapiens
Source: Harmonizome dataset GO Biological Process Annotations 2015
Set type: biological process

Any process that modulates the frequency, rate or extent of transposition. Transposition results in the movement of discrete segments of DNA between nonhomologous sites. (Gene Ontology, GO_0010528)

Genes (7):
- ZNF93 (zinc finger protein 93)
- APOBEC3C (apolipoprotein B mRNA editing enzyme catalytic subunit 3C)
- ZNF91 (zinc finger protein 91)
- APOBEC3B (apolipoprotein B mRNA editing enzyme catalytic subunit 3B)
- APOBEC3H (apolipoprotein B mRNA editing enzyme catalytic subunit 3H)
- APOBEC3G (apolipoprotein B mRNA editing enzyme catalytic subunit 3G)
- APOBEC3F (apolipoprotein B mRNA editing enzyme catalytic subunit 3F)

Link: http://amigo.geneontology.org/amigo/term/GO:0010528
